Curated Gene Ontology annotations of one organism
Evidence codes: ISS sequence or structural similarity

glycerol metabolic process (biological process, GO:0006071)
- glpK (Glycerol kinase): involved in, ISS

glycerol kinase activity (molecular function, GO:0004370)
- glpK: enables, ISS

Organism: Streptococcus pneumoniae JJA
